# gga-miR-1648-5p

Organism: Gallus gallus
Source: miRDB v6.0
Method: targets predicted by MirTarget, scored from 50 to 100; a score above 80 is most likely real

Predicted targets, score 80 to 90 (7):
- ACTG1 (actin gamma 1)
- BATF3 (basic leucine zipper ATF-like transcription factor 3)
- FBXL7 (F-box and leucine rich repeat protein 7)
- MSANTD4 (Myb/SANT DNA binding domain containing 4 with coiled-coils)
- PTPRO (protein tyrosine phosphatase, receptor type O)
- RAP2B (RAP2B, member of RAS oncogene family)
- ZBTB46 (zinc finger and BTB domain containing 46)
